Disease: melioidosis
Species: Xenopus laevis
Database: Alliance of Genome Resources disease annotations
Description: A primary bacterial infectious disease that results in infection, has material basis in Burkholderia pseudomallei, which is transmitted by contact with the contaminated water or soil. The infection has symptom fever, has symptom respiratory distress, has symptom chest pain, and has symptom stomach pain.
Identifier: DOID:5052
Synonyms: acute and fulminating melioidosis; melioidoses; Nightcliff gardener's disease; pseudoglanders; subacute and chronic melioidosis; Whitmore's disease
Parent terms: is a primary bacterial infectious disease; is a Burkholderia Infections
Evidence codes: IEA electronic annotation

Associated genes (1):
- serpinf1.L (serpin peptidase inhibitor, clade F (alpha-2 antiplasmin, pigment epithelium derived factor), member 1 L homeolog): marker via orthology, IEA based on SERPINF1 (Hsa)
